Organism: Rattus norvegicus
Source: Gene Ontology annotations
Aspect: biological process
Evidence codes: IBA biological aspect of ancestor; IEA electronic annotation; ISO sequence orthology; ISS sequence or structural similarity

Genes annotated directly (8):
- Ankrd53 (ankyrin repeat domain 53): involved in, IBA; ISO
- Ccnb1 (cyclin B1): involved in, IBA; IEA; ISO
- Cdca8 (cell division cycle associated 8): involved in, IBA; IEA; ISO
- Kif18a (kinesin family member 18A): acts upstream of or within, ISO | involved in, IEA; ISO
- Kif2c (kinesin family member 2C): involved in, ISS; ISO
- Psrc1 (proline and serine rich coiled-coil 1): involved in, ISS; IBA; ISO
- Ska2 (spindle and kinetochore associated complex subunit 2): involved in, ISS; ISO
- Spdl1 (spindle apparatus coiled-coil protein 1): involved in, ISS; IBA; IEA; ISO

Genes annotated directly: involved in, IBA (4):
H3f3al3, H3f3b, H3f3a, H3f3bl2

Genes annotated directly: involved in, ISO (16):
Nup62 Pinx1 Chmp2a Ccdc66 Chmp4b Vps4b Chmp4c Bod1 Chmp3 Vps4a Rrs1 Chmp1b Ube2m Chmp2b Kpnb1 Dctn2

Genes annotated directly: involved in, IEA; ISO (15):
Becn1, Cdc23, Cenpe, Chmp1a, Chmp5, Chmp6, Chmp7, Cul3, Eml3, Eml4, Kif14, Pibf1, Rab11a, Seh1l, Zw10

Genes annotated directly: involved in, ISS; IEA; ISO (5):
- Kif22 (kinesin family member 22)
- Kifc1 (kinesin family member C1)
- Nudc (nuclear distribution C, dynein complex regulator)
- Ska1 (spindle and kinetochore associated complex subunit 1)
- Ska3 (spindle and kinetochore associated complex subunit 3)

Shown not to apply (3):
- Pdcd6ip (programmed cell death 6 interacting protein): involved in, ISO
- Chmp3 : involved in, ISO
- Cep55 (centrosomal protein 55): involved in, ISO

Further genes annotated to more specific terms (9):
Mapre1 Mis12 Champ1 Aurkb Nuf2 Cenpc Cdt1 Ndc80 Ttk

GO term: mitotic metaphase chromosome alignment
A chromosome localization process whereby chromosomes are positioned in a specific order and orientation at the metaphase plate (spindle equator), during mitotic chromosome segregation. This alignment ensures that each daughter cell will receive the correct number of chromosomes during cell division.
Identifier: GO:0007080
Parent terms: is a metaphase chromosome alignment; is a mitotic cell cycle process; part of mitotic sister chromatid segregation
Child terms with annotated genes: attachment of mitotic spindle microtubules to kinetochore (15); microtubule plus-end directed mitotic chromosome migration (1); repair of mitotic kinetochore microtubule attachment defect (2)
